Organism: Homo sapiens
Source: KEA3, PhosphoSitePlus 2021 library
Content: substrates from PhosphoSitePlus

Substrates (10):
- TFCP2 (transcription factor CP2)
- NOTCH1 (notch receptor 1)
- NFATC4 (nuclear factor of activated T cells 4)
- ESR1 (estrogen receptor 1)
- RB1 (RB transcriptional corepressor 1)
- CABLES1 (Cdk5 and Abl enzyme substrate 1)
- LIN9 (lin-9 DREAM MuvB core complex component)
- JUN (Jun proto-oncogene, AP-1 transcription factor subunit)
- MECOM (MDS1 and EVI1 complex locus)
- ATF1 (activating transcription factor 1)

Kinase: CDK3 (cyclin dependent kinase 3)
